# Birt-Hogg-Dube syndrome

Organism: Homo sapiens
Source: Alliance of Genome Resources disease annotations
Evidence codes: IAGP association of genotype and phenotype; IEA electronic annotation

A skin disease that is characterized by hair follicle hamartomas, kidney tumors, and spontaneous pneumothorax, has material basis in heterozygous mutation in the gene encoding folliculin (FLCN) on chromosome 17p11.

Associated genes (2):
- FLCN (folliculin): implicated, IAGP PMID:12204536; IAGP | implicated via orthology, IEA based on BHD (Dme), Flcn (Mmu), flcn (Dre), flcn-1 (Cel)
- PRDM10 (PR/SET domain 10): implicated, IAGP

Identifier: DOID:0050676
Synonyms: BHD; Birt-Hogg-Dubé syndrome; fibrofolliculomas with trichodiscomas and acrochordons; Hornstein-Birt-Hogg-Dubé syndrome; Hornstein-Knickenberg syndrome; renal cystadenocarcinoma and nodular dermatofibrosis
Parent terms: is a autosomal dominant disease; is a skin disease; is a Hereditary Neoplastic Syndromes
